P4HB (Homo sapiens): relations recorded in curated interaction databases

P4HB interacts with AAR2 (BioGRID) [PMID 28515276]; ABCC6 (BioGRID) [PMID 29704455]; ACAA2 (BioGRID) [PMID 22863883]; ACP3 (BioGRID) [PMID 28675297]; ACP5 (BioGRID) [PMID 27432908]; ACTB (BioGRID) [PMID 31536960]; AGO2 (BioGRID) [PMID 24778252]; AGR2 (BioGRID) [PMID 30575818, 31436131]; AHCY (IntAct) [PMID 28877994]; AKAP1 (BioGRID) [PMID 34079125]; ANKEF1 (IntAct) [PMID 32814053]; APEX1 (BioGRID) [PMID 28986522]; ARAF (BioGRID) [PMID 25852190]; ARHGAP36 (BioGRID) [PMID 32203420]; ARHGAP39 (BioGRID) [PMID 32203420]; ARHGEF6 (BioGRID) [PMID 32203420]; ARRB1 (IntAct/BioGRID) [PMID 17620599]; ARRB2 (IntAct/BioGRID) [PMID 17620599]; ASXL1 (BioGRID) [PMID 32683582]; ATF2 (IntAct/BioGRID) [PMID 22304920]; ATG5 (IntAct) [PMID 17353931]; ATG7 (BioGRID) [PMID 35831314]; ATP2A2 (IntAct) [PMID 22045338]; ATP5F1A (BioGRID) [PMID 22939629, 31536960]; ATP5F1B (BioGRID) [PMID 22939629, 26344197, 31536960].
P4HB interacts with AURKB (BioGRID) [PMID 31586073]; AXL (IntAct/BioGRID) [PMID 35384245]; B2M (IntAct) [PMID 28169297]; BACE1 (IntAct) [PMID 20354142]; BAG3 (BioGRID) [PMID 23824909]; BAP1 (BioGRID) [PMID 35446349]; BBS4 (IntAct) [PMID 32814053]; BCAP29 (BioGRID) [PMID 26344197]; BCAP31 (BioGRID) [PMID 34079125]; BCAR1 (IntAct) [PMID 28007913]; BCL2L11 (IntAct) [PMID 32814053]; BIRC3 (BioGRID) [PMID 30948266]; BLK (IntAct/BioGRID) [PMID 31980649]; BMI1 (IntAct/BioGRID) [PMID 24457600, 34316702]; BRAF (IntAct/BioGRID) [PMID 31980649]; BRCA1 (BioGRID) [PMID 26831064]; CALR (BioGRID) [PMID 22939629, 26344197]; CALR3 (BioGRID) [PMID 31056421, 34079125]; CALU (BioGRID) [PMID 22863883, 26344197, 34079125]; CANX (IntAct/BioGRID) [PMID 22045338, 35271311]; CAPN2 (IntAct) [PMID 32814053]; CAPZA1 (BioGRID) [PMID 35831314]; CASP9 (IntAct/BioGRID) [PMID 31980649]; CCDC6 (IntAct/BioGRID) [PMID 26496610]; CCDC8 (BioGRID) [PMID 24711643].
P4HB interacts with CCT4 (BioGRID) [PMID 22939629]; CCT7 (BioGRID) [PMID 22939629]; CD1D (HPRD) [PMID 11257307]; CD2BP2 (IntAct/BioGRID) [PMID 17353931]; CDK2 (BioGRID) [PMID 21319273]; CDK9 (BioGRID) [PMID 27684187]; CEP104 (IntAct/BioGRID) [PMID 26638075]; CEP76 (IntAct) [PMID 32814053]; CFAP100 (IntAct) [PMID 32814053]; CFTR (IntAct/BioGRID) [PMID 26618866, 29924966, 36012204]; CHCHD2 (IntAct/BioGRID) [PMID 32296183]; CHMP4C (BioGRID) [PMID 31586073]; CIT (BioGRID) [PMID 31586073]; CLIC4 (BioGRID) [PMID 26344197]; CLNS1A (BioGRID) [PMID 22863883]; CNDP2 (BioGRID) [PMID 35831314]; CNNM3 (IntAct/BioGRID) [PMID 32296183]; CNR2 (IntAct/BioGRID) [PMID 31616248]; COL10A1 (IntAct/HPRD) [PMID 10436013]; COL1A1 (IntAct/HPRD) [PMID 1339453, 26848503]; COL1A2 (HPRD) [PMID 10329688]; COLQ (BioGRID) [PMID 33961781]; COMP (IntAct) [PMID 23956175]; COPS5 (BioGRID) [PMID 31950832]; COX4I1 (BioGRID) [PMID 34079125].
P4HB interacts with CPSF3 (IntAct/BioGRID) [PMID 26496610]; CPSF6 (BioGRID) [PMID 35271311]; CSNK1E (IntAct/BioGRID) [PMID 32707033]; CSNK2A2 (BioGRID) [PMID 21988832]; CST2 (IntAct/BioGRID) [PMID 32296183]; CTNNB1 (BioGRID) [PMID 27684187]; CTTN (IntAct) [PMID 28877994]; CUL2 (IntAct/BioGRID) [PMID 17353931]; CUL3 (IntAct/BioGRID) [PMID 21145461, 35563538]; CUL7 (BioGRID) [PMID 24711643]; CWC15 (BioGRID) [PMID 35831314]; CXCR4 (BioGRID) [PMID 14592831]; CYLD (BioGRID) [PMID 31067453]; DDIT4L (IntAct) [PMID 32814053]; DDX39B (BioGRID) [PMID 32989256]; DHFR2 (BioGRID) [PMID 34079125]; DIRAS3 (BioGRID) [PMID 34079125]; DNAJB11 (BioGRID) [PMID 33957083]; DNAJB12 (BioGRID) [PMID 33957083]; DNAJB14 (BioGRID) [PMID 33957083]; DNAJB9 (BioGRID) [PMID 33957083]; DNAJC1 (BioGRID) [PMID 33957083]; DNAJC10 (BioGRID) [PMID 33957083]; DNAJC16 (BioGRID) [PMID 33957083]; DNAJC18 (BioGRID) [PMID 33957083].
P4HB interacts with DNAJC25 (BioGRID) [PMID 33957083]; DNAJC3 (BioGRID) [PMID 26344197, 33957083]; DNAJC30 (BioGRID) [PMID 33957083]; DNMBP (IntAct/BioGRID) [PMID 32203420]; DPP4 (BioGRID) [PMID 34709727]; DUSP13A (BioGRID) [PMID 27432908]; DUSP13B (BioGRID) [PMID 27432908]; DUSP23 (BioGRID) [PMID 28675297]; ECT2 (BioGRID) [PMID 31586073]; EDEM1 (IntAct/BioGRID) [PMID 26496610, 32423001]; EDEM2 (BioGRID) [PMID 32065582]; EDEM3 (BioGRID) [PMID 29784879]; EFEMP1 (BioGRID) [PMID 27777122]; EFTUD2 (BioGRID) [PMID 28515276]; EGFR (BioGRID) [PMID 23956138]; EIF2S1 (HPRD) [PMID 1677563]; EIF4A2 (IntAct/BioGRID) [PMID 17353931]; EIF4G1 (BioGRID) [PMID 35831314]; ELF3 (IntAct/BioGRID) [PMID 17353931]; EMC1 (BioGRID) [PMID 27342126]; ENO1 (IntAct/BioGRID) [PMID 23414517, 26344197]; ENO3 (BioGRID) [PMID 26344197]; EPHA10 (IntAct/BioGRID) [PMID 35384245]; ERGIC1 (BioGRID) [PMID 34079125]; ERN1 (BioGRID) [PMID 32149426].
P4HB interacts with ERN2 (IntAct/BioGRID) [PMID 32707033]; ERO1A (IntAct/BioGRID/HPRD) [PMID 10970843, 11707400, 11847130, 20802462, 26344197]; ERO1B (IntAct/BioGRID/HPRD) [PMID 11707400, 11847130, 20802462]; ESR1 (IntAct/BioGRID) [PMID 20348541, 31527615]; ESR2 (IntAct/BioGRID) [PMID 25604459, 29509190]; EWSR1 (BioGRID) [PMID 24999758]; EXOSC3 (BioGRID) [PMID 35831314]; EZH2 (BioGRID) [PMID 24457600, 36517590]; EZR (BioGRID) [PMID 26344197]; F3 (IntAct/DIP) [PMID 16959886]; FAM20C (BioGRID) [PMID 32149426]; FANCD2 (BioGRID) [PMID 31180492]; FASTKD1 (IntAct) [PMID 32814053]; FBXO6 (BioGRID) [PMID 22268729]; FEZ1 (IntAct/BioGRID/HPRD) [PMID 16169070]; FGD5 (BioGRID) [PMID 33762435]; FGFR1 (IntAct/BioGRID) [PMID 31980649]; FIP1L1 (IntAct/BioGRID) [PMID 26496610]; FNDC3A (BioGRID) [PMID 32963011]; FTSJ1 (IntAct) [PMID 17353931]; FZD10 (IntAct/BioGRID) [PMID 32296183]; GABARAPL2 (IntAct) [PMID 17353931, 20562859]; GABRA1 (BioGRID) [PMID 36030824]; GANAB (BioGRID) [PMID 22939629]; GARIN6 (IntAct/BioGRID) [PMID 32296183].
P4HB interacts with GKN2 (BioGRID) [PMID 33961781]; GLRX3 (BioGRID) [PMID 26344197]; GNB1 (IntAct) [PMID 32814053]; GPX7 (BioGRID) [PMID 23919619]; GRB10 (IntAct/BioGRID) [PMID 31980649]; GRN (IntAct/BioGRID) [PMID 26370502, 32296183]; GSK3B (BioGRID) [PMID 30711629]; GSTO1 (BioGRID) [PMID 26344197]; GXYLT1 (IntAct/BioGRID) [PMID 28514442, 33961781]; H2AX (IntAct/BioGRID) [PMID 20000738]; H3C13 (BioGRID) [PMID 29104064]; H3C14 (BioGRID) [PMID 29104064]; H3C15 (BioGRID) [PMID 29104064]; HDAC5 (BioGRID) [PMID 21081666]; HDAC6 (BioGRID) [PMID 35676659]; HEXIM1 (BioGRID) [PMID 29845934]; HM13 (IntAct) [PMID 19942855]; HNRNPA1 (BioGRID) [PMID 25324306]; HNRNPD (BioGRID) [PMID 15231747]; HNRNPU (BioGRID) [PMID 35831314]; HSD17B10 (BioGRID) [PMID 26344197]; HSP90AA1 (BioGRID) [PMID 26344197]; HSP90AB1 (BioGRID) [PMID 26344197, 35831314]; HSP90B1 (BioGRID) [PMID 22939629, 26344197]; HSPA13 (BioGRID) [PMID 33957083].
P4HB interacts with HSPA5 (BioGRID) [PMID 22939629, 31536960, 33957083]; HSPA8 (BioGRID) [PMID 32687490]; HSPD1 (BioGRID) [PMID 26344197]; IAPP (BioGRID) [PMID 26607804]; IGF1R (IntAct/BioGRID) [PMID 35384245]; IL4I1 (BioGRID) [PMID 888800000487]; ILDR2 (BioGRID) [PMID 33863978]; IMMP2L (IntAct/BioGRID) [PMID 31617661]; INS (BioGRID) [PMID 32457219]; INSIG1 (BioGRID) [PMID 32322062]; INSR (IntAct/BioGRID) [PMID 35384245]; ITFG1 (BioGRID) [PMID 25437307]; ITGB3 (BioGRID) [PMID 21670307]; ITPR3 (IntAct) [PMID 22045338]; JUN (IntAct) [PMID 25609649]; KCNQ2 (IntAct/BioGRID) [PMID 30021884]; KCTD9 (BioGRID) [PMID 36055981]; KIAA1549 (BioGRID) [PMID 31980649]; KIF14 (BioGRID) [PMID 31586073]; KIF20A (BioGRID) [PMID 31586073]; KIF23 (BioGRID) [PMID 31586073]; KLF11 (IntAct/BioGRID) [PMID 31980649]; KLF16 (IntAct/BioGRID) [PMID 35140242]; KLHL36 (IntAct) [PMID 32814053]; KLHL42 (IntAct/BioGRID) [PMID 32296183].
P4HB interacts with KRT6A (IntAct) [PMID 32814053]; KRTAP12-3 (IntAct/BioGRID) [PMID 32296183]; KRTAP13-2 (IntAct/BioGRID) [PMID 32296183]; KRTAP4-11 (IntAct/BioGRID) [PMID 32296183]; KRTAP5-9 (IntAct/BioGRID) [PMID 32296183]; KRTAP6-3 (BioGRID) [PMID 32296183]; KRTAP9-8 (IntAct/BioGRID) [PMID 32296183]; L1TD1 (IntAct) [PMID 25702638]; LCE1B (IntAct/BioGRID) [PMID 32296183]; LCE2D (IntAct/BioGRID) [PMID 32296183]; LCE4A (IntAct/BioGRID) [PMID 32296183]; LCN2 (IntAct/BioGRID) [PMID 32296183]; LGALS8 (BioGRID) [PMID 34225486]; LGALS9 (BioGRID) [PMID 21670307]; LINC00839 (BioGRID) [PMID 30631154]; LMAN1 (BioGRID) [PMID 22337587, 26344197]; LOXL2 (BioGRID) [PMID 31409639]; LRFN4 (IntAct/BioGRID) [PMID 32296183]; LRRC18 (IntAct/BioGRID) [PMID 30021884]; LRRC59 (BioGRID) [PMID 34079125]; LRRK2 (IntAct/BioGRID) [PMID 31046837]; MAP1LC3B (BioGRID) [PMID 33545068]; MAP2K2 (IntAct/BioGRID) [PMID 32707033]; MAP3K7 (IntAct/BioGRID) [PMID 32707033]; MAPT (IntAct) [PMID 24098548, 32812023, 35063084].
P4HB interacts with MATN3 (IntAct) [PMID 23956175]; MCCC2 (BioGRID) [PMID 31536960]; MCM2 (BioGRID) [PMID 25963833]; MED26 (IntAct) [PMID 15175163]; MED9 (BioGRID) [PMID 35271311]; METTL14 (IntAct/BioGRID) [PMID 29507755]; MFAP4 (BioGRID) [PMID 33961781]; MINDY3 (BioGRID) [PMID 35831314]; MSN (BioGRID) [PMID 26344197]; MST1R (IntAct/BioGRID) [PMID 35384245]; MTSS2 (BioGRID) [PMID 33961781]; MTTP (BioGRID) [PMID 23475612]; MYC (BioGRID) [PMID 29467282, 35013218, 36424410]; MYCN (BioGRID) [PMID 35013218]; MYLK (IntAct/BioGRID) [PMID 32707033]; MYO6 (IntAct/BioGRID) [PMID 29467281]; NACA2 (BioGRID) [PMID 26344197]; NAPA (IntAct) [PMID 28877994]; NAPG (IntAct) [PMID 28877994]; NCK1 (IntAct/BioGRID) [PMID 31980649]; NDUFB11 (BioGRID) [PMID 31536960]; NDUFB9 (BioGRID) [PMID 31536960]; NDUFS1 (BioGRID) [PMID 31536960]; NDUFS8 (BioGRID) [PMID 31536960]; NDUFV1 (BioGRID) [PMID 31536960].
P4HB interacts with NECTIN2 (IntAct/BioGRID) [PMID 32296183]; NEK4 (IntAct/BioGRID) [PMID 25798074]; NEK7 (IntAct/BioGRID) [PMID 27173435, 32707033]; NHLRC2 (BioGRID) [PMID 31594818]; NOL4 (IntAct/BioGRID) [PMID 32296183]; NOP56 (BioGRID) [PMID 34079125]; NR4A1 (BioGRID) [PMID 33087562]; NTM (IntAct/BioGRID) [PMID 32296183]; NTRK1 (BioGRID) [PMID 25921289]; ODF1 (IntAct/BioGRID) [PMID 32296183]; OGT (BioGRID) [PMID 32994395]; OTUB1 (IntAct) [PMID 26752685]; P3H1 (BioGRID) [PMID 22863883]; P4HA1 (BioGRID) [PMID 26344197, 33961781]; P4HA2 (IntAct/BioGRID/HPRD) [PMID 7753822, 26186194, 26344197, 27173435, 30021884, 33961781]; P4HA3 (IntAct/BioGRID/HPRD) [PMID 12874193, 28514442, 33961781]; PABPC1 (BioGRID) [PMID 22863883]; PAK2 (IntAct) [PMID 17353931]; PAK4 (IntAct/BioGRID) [PMID 32707033]; PCDH7 (BioGRID) [PMID 36762613]; PCNA (BioGRID) [PMID 26344197]; PDE4B (BioGRID) [PMID 34039624]; PDHA1 (IntAct/BioGRID) [PMID 29128334]; PDHB (BioGRID) [PMID 31536960]; PDIA2 (IntAct) [PMID 23167757].
P4HB interacts with PDIA3 (IntAct/BioGRID) [PMID 17170699, 19942855, 26344197]; PDIA4 (BioGRID) [PMID 22939629, 26344197, 34079125]; PDIA6 (BioGRID) [PMID 22939629]; PEF1 (BioGRID) [PMID 27716508]; PER1 (IntAct) [PMID 32814053]; PER2 (BioGRID) [PMID 35122331]; PEX3 (BioGRID) [PMID 34079125]; PFDN2 (BioGRID) [PMID 22863883]; PGAM2 (IntAct/BioGRID) [PMID 30021884]; PGD (BioGRID) [PMID 26344197]; PGLYRP3 (BioGRID) [PMID 33961781]; PHB1 (BioGRID) [PMID 27025967, 31536960]; PHGDH (IntAct) [PMID 28877994]; PHOSPHO1 (IntAct/BioGRID) [PMID 28330616]; PLCXD3 (IntAct/BioGRID) [PMID 32296183]; PLD3 (BioGRID) [PMID 35007762]; PLD4 (BioGRID) [PMID 35007762]; PLD6 (BioGRID) [PMID 35007762]; PLEKHA4 (BioGRID) [PMID 31091453]; PLEKHA7 (IntAct) [PMID 28877994]; PLIN3 (BioGRID) [PMID 22863883]; PLK4 (IntAct) [PMID 32814053]; PLOD2 (BioGRID) [PMID 35831314]; PMAIP1 (BioGRID) [PMID 32913203]; PPFIBP1 (IntAct/BioGRID) [PMID 30021884].
P4HB interacts with PPIB (IntAct/BioGRID) [PMID 22939629, 26344197, 30021884]; PPME1 (BioGRID) [PMID 26499835]; PPP1CA (BioGRID) [PMID 29669786]; PPT1 (BioGRID) [PMID 26217791]; PRC1 (BioGRID) [PMID 31586073]; PRDX4 (IntAct) [PMID 21057456]; PRKCSH (BioGRID) [PMID 22939629]; PRKCZ (IntAct/BioGRID) [PMID 32707033]; PRKD2 (IntAct/BioGRID) [PMID 32707033]; PRKN (IntAct/BioGRID) [PMID 24244333, 25959826, 35256949, 35509820]; PRMT1 (BioGRID) [PMID 34728620]; PRNP (IntAct/BioGRID/HPRD) [PMID 15146195, 29791485, 36543142]; PRP4K (IntAct/BioGRID) [PMID 30021884]; PRPF40B (BioGRID) [PMID 26344197]; PSMA3 (BioGRID) [PMID 22079093]; PSMA4 (BioGRID) [PMID 35831314]; PSMA7 (BioGRID) [PMID 26344197]; PSMB7 (BioGRID) [PMID 35831314]; PSMC4 (BioGRID) [PMID 35831314]; PSMD9 (BioGRID) [PMID 22863883]; PTGDR (IntAct) [PMID 24493589]; PTN (IntAct/BioGRID/HPRD) [PMID 16169070]; PTPRH (BioGRID) [PMID 28675297]; PTPRN (IntAct/BioGRID) [PMID 27432908, 27880917]; PTPRO (BioGRID) [PMID 27432908, 28675297].
P4HB interacts with PTPRR (IntAct/BioGRID) [PMID 31980649]; PTPRU (BioGRID) [PMID 28675297]; PUF60 (IntAct/BioGRID) [PMID 17353931]; PXMP2 (BioGRID) [PMID 34079125]; PXN (BIND) [PMID 15163412]; RAF1 (BioGRID) [PMID 36244648]; RBBP4 (IntAct) [PMID 32814053]; RBM39 (BioGRID) [PMID 28302793]; RBM8A (IntAct/BioGRID) [PMID 26496610]; RC3H1 (BioGRID) [PMID 23663784]; RC3H2 (BioGRID) [PMID 23663784]; RCN1 (BioGRID) [PMID 26344197]; RCN2 (BioGRID) [PMID 31536960]; RDX (BioGRID) [PMID 26344197]; RECQL4 (BioGRID) [PMID 29229926]; RIN3 (IntAct/BioGRID) [PMID 32552912]; RIPK1 (IntAct/BioGRID) [PMID 31980649]; RNF2 (BioGRID) [PMID 24457600]; RNF4 (BioGRID) [PMID 29180619]; RNF43 (BioGRID) [PMID 34702444]; RNF8 (BioGRID) [PMID 35831895]; RPN1 (IntAct) [PMID 28877994]; RPRD1B (IntAct) [PMID 28877994]; RPS14 (BioGRID) [PMID 35831314]; RPSA (IntAct) [PMID 28877994].
P4HB interacts with RRBP1 (IntAct) [PMID 28877994]; RSPRY1 (IntAct) [PMID 28877994]; SAFB (IntAct/BioGRID) [PMID 26344197, 28877994]; SAR1B (BioGRID) [PMID 35271311]; SDC3 (BioGRID) [PMID 28675297]; SDC4 (IntAct) [PMID 28877994]; SEC13 (IntAct) [PMID 28877994]; SEC23A (IntAct) [PMID 28877994]; SEC23B (IntAct) [PMID 28877994]; SEC24C (IntAct) [PMID 28877994]; SEC61B (BioGRID) [PMID 34079125]; SEC62 (BioGRID) [PMID 32788342]; SEC63 (BioGRID) [PMID 33957083]; SEH1L (IntAct) [PMID 28877994]; SEMA7A (IntAct) [PMID 28877994]; SEPHS1 (IntAct) [PMID 28877994]; SEPTIN2 (IntAct) [PMID 28877994]; SEPTIN7 (IntAct) [PMID 28877994]; SERPINH1 (IntAct/BioGRID) [PMID 22939629, 28877994]; SET (IntAct) [PMID 28877994]; SETD1A (IntAct) [PMID 28877994]; SF1 (IntAct) [PMID 28877994]; SFPQ (IntAct) [PMID 28877994]; SGF29 (IntAct) [PMID 28877994]; SGTA (IntAct) [PMID 28877994].
P4HB interacts with SH3GL1 (IntAct) [PMID 28877994]; SH3KBP1 (IntAct) [PMID 28877994, 32814053]; SHKBP1 (IntAct) [PMID 28877994]; SIPA1L3 (IntAct) [PMID 28877994]; SIRT7 (BioGRID) [PMID 22586326]; SKAP1 (IntAct) [PMID 32814053]; SLBP (IntAct) [PMID 28877994]; SLC22A17 (IntAct) [PMID 32814053]; SLC25A24 (BioGRID) [PMID 31536960]; SMARCB1 (IntAct) [PMID 30108113]; SMN1 (IntAct) [PMID 28877994]; SMN2 (IntAct) [PMID 28877994]; SMTN (IntAct) [PMID 28877994]; SNRNP70 (IntAct) [PMID 28877994]; SNRPF (BioGRID) [PMID 35271311]; SNW1 (IntAct) [PMID 28877994]; SNX9 (IntAct) [PMID 28877994]; SOD1 (IntAct/BioGRID) [PMID 29128334]; SOD2 (IntAct) [PMID 20195357]; SON (BioGRID) [PMID 35831314]; SORBS1 (IntAct) [PMID 28877994]; SORBS2 (IntAct) [PMID 28877994]; SOX2 (BioGRID) [PMID 34732716]; SPDL1 (BioGRID) [PMID 30258100]; SPINT1 (IntAct) [PMID 28877994].
P4HB interacts with SPTAN1 (IntAct) [PMID 28877994]; SPTBN1 (IntAct) [PMID 28877994]; SQSTM1 (IntAct) [PMID 28877994]; SRC (IntAct) [PMID 28877994]; SRRM2 (IntAct) [PMID 28877994]; SRRT (IntAct) [PMID 28877994]; SSR1 (IntAct) [PMID 28877994]; STAU1 (BioGRID) [PMID 30948266]; STIP1 (BioGRID) [PMID 33239621]; STK26 (BioGRID) [PMID 35831314]; STOML2 (IntAct) [PMID 28877994]; STON2 (IntAct) [PMID 28877994]; SUCO (IntAct/BioGRID) [PMID 26186194, 26496610, 28514442, 33961781]; SUMO2 (BioGRID) [PMID 32786267]; SURF4 (BioGRID) [PMID 22939629]; SUZ12 (BioGRID) [PMID 24457600]; SYMPK (IntAct/BioGRID) [PMID 26496610]; SYNE3 (BioGRID) [PMID 34079125]; TAP1 (IntAct) [PMID 17055437]; TCEAL4 (BioGRID) [PMID 22863883]; TCTN1 (IntAct/BioGRID) [PMID 26638075]; TCTN3 (IntAct/BioGRID) [PMID 26638075]; TEX35 (IntAct) [PMID 32814053]; TG (BioGRID/HPRD) [PMID 10636893]; TGFB1 (IntAct/BioGRID) [PMID 32296183].
P4HB interacts with TGOLN2 (BioGRID) [PMID 35696571]; TIMP3 (BioGRID) [PMID 33961781]; TKT (BioGRID) [PMID 26344197]; TMED9 (BioGRID) [PMID 22939629]; TMEM106B (BioGRID) [PMID 33545068]; TMPO (BioGRID) [PMID 28902428]; TMX1 (IntAct) [PMID 22045338]; TNFRSF14 (IntAct/BioGRID) [PMID 17353931]; TNIP2 (BioGRID) [PMID 27609421]; TNXB (IntAct/BioGRID) [PMID 30021884]; TOMM5 (BioGRID) [PMID 31536960]; TOP1 (BioGRID) [PMID 35271311]; TPD52L2 (BioGRID) [PMID 22863883]; TRIM37 (BioGRID) [PMID 33194618]; TRIM4 (IntAct/BioGRID) [PMID 26186194, 28514442, 33961781]; TRIM67 (BioGRID) [PMID 36215168]; TRIP6 (IntAct/BioGRID) [PMID 17353931]; TXNL1 (BioGRID) [PMID 22939629]; U2AF2 (BioGRID) [PMID 26641092]; UBA2 (BioGRID) [PMID 22863883]; UBE2M (BioGRID) [PMID 28581483]; UBE3C (BioGRID) [PMID 30503554]; UBL4A (BioGRID) [PMID 23246001]; UBQLN1 (BioGRID/HPRD) [PMID 12095988]; UBQLN2 (BioGRID) [PMID 22863883].
P4HB interacts with UBXN10 (BioGRID) [PMID 26389662]; UCHL3 (BioGRID) [PMID 26344197]; UFL1 (BioGRID) [PMID 32807901]; UQCRC1 (BioGRID) [PMID 31536960]; UQCRC2 (BioGRID) [PMID 26344197, 31536960]; USP5 (BioGRID) [PMID 22863883]; VAPA (BioGRID) [PMID 34079125]; VCP (BioGRID) [PMID 26344197, 35562734]; VHL (IntAct) [PMID 17353931]; VIRMA (BioGRID) [PMID 29507755]; VWF (BioGRID) [PMID 26670633]; WASL (BioGRID) [PMID 35271311]; WDR5 (BioGRID) [PMID 33022573]; WDR76 (BioGRID) [PMID 31353912]; YAP1 (BioGRID) [PMID 27684187]; YWHAB (BioGRID) [PMID 35271311]; YWHAG (HPRD) [PMID 15324660]; YWHAQ (BioGRID) [PMID 31536960]; YWHAZ (IntAct) [PMID 15161933]; ZBTB2 (IntAct/BioGRID) [PMID 26186194, 28514442, 33301849, 33961781]; ZC3H18 (BioGRID) [PMID 29298432]; ZNF24 (BioGRID) [PMID 35831314]; ZNF292 (BioGRID) [PMID 26186194, 33961781]; ZNF69 (IntAct/BioGRID) [PMID 32296183]; ZRANB1 (BioGRID) [PMID 35944360].
P4HB is in a complex with P4HA1 (CORUM) [PMID 7753822]; P4HA3 (CORUM) [PMID 14500733].